Organism: Homo sapiens
Source: Harmonizome
Protein-protein interactions from low-throughput or high-throughput studies aggregated by Pathway Commons from the following databases: Reactome, NCI Pathways, PhosphoSite, HumanCyc, HPRD, PANTHER, DIP, BioGRID, IntAct, BIND, Transfac, MiRTarBase, Drugbank, Recon X, Comparative Toxicogenomics Database, and KEGG

ZNF35: APP, CDC5L, CREB1, MAX, MYC, TAF1
  zinc finger protein 35.  (NCBI Entrez Gene Database, 7584)
SCN9A: CALM1
  sodium channel, voltage gated, type IX alpha subunit. This gene encodes a voltage-gated sodium channel which plays a significant role in nociception signaling. Mutations in this gene have been associated with primary erythermalgia, channelopathy-associated insensitivity to pain, and paroxysmal extreme pain disorder. [provided by RefSeq, Aug 2009] (NCBI Entrez Gene Database, 6335)
CWC25: CCDC85B, CHEK1, COPS6, HNF4A, LAMC3, MDM2
  CWC25 spliceosome-associated protein homolog (S. cerevisiae). This gene encodes a factor that is part of the multi-protein C complex involved in pre-mRNA splicing. Alternatively spliced transcripts have been described for this gene. [provided by RefSeq, Nov 2012] (NCBI Entrez Gene Database, 54883)
NME6: APP, ZNRD2, RCC1L
  NME/NM23 nucleoside diphosphate kinase 6. Nucleoside diphosphate (NDP) kinases (EC 2.7.4.6), such as NME6, are ubiquitous enzymes that catalyze transfer of gamma-phosphates, via a phosphohistidine intermediate, between nucleoside and dioxynucleoside tri- and diphosphates (Mehus et al., 1999 [PubMed 10453732]).[supplied by OMIM, Jul 2010] (NCBI Entrez Gene Database, 10201)
TMCO3: EGFR, ELAVL1, UBC
  transmembrane and coiled-coil domains 3.  (NCBI Entrez Gene Database, 55002)
BNC2: IRF5, IRF6, IRF8, RB1, SUMO2
  basonuclin 2.  (NCBI Entrez Gene Database, 54796)
CD248: LGALS3BP
  CD248 molecule, endosialin.  (NCBI Entrez Gene Database, 57124)
CTDSPL2: ELAVL1, HNF1A, HNF4A, NRF1, UBC
  CTD (carboxy-terminal domain, RNA polymerase II, polypeptide A) small phosphatase like 2.  (NCBI Entrez Gene Database, 51496)
P2RY13: GNAI3, GNAQ
  purinergic receptor P2Y, G-protein coupled, 13. The product of this gene belongs to the family of G-protein coupled receptors. This family has several receptor subtypes with different pharmacological selectivity, which overlaps in some cases, for various adenosine and uridine nucleotides. This receptor is activated by ADP. [provided by RefSeq, Sep 2008] (NCBI Entrez Gene Database, 53829)
TAS1R2: TAS1R3
  taste receptor, type 1, member 2.  (NCBI Entrez Gene Database, 80834)
ZNF184: CLIC1, EWSR1, SOX6, UBC, UBP1
  zinc finger protein 184.  (NCBI Entrez Gene Database, 7738)
ZNF549: UBC
  zinc finger protein 549.  (NCBI Entrez Gene Database, 256051)
ZNF449: NRF1, UBC
  zinc finger protein 449. This gene encodes a nuclear protein that likely functions as a transcription factor. The protein includes an N-terminal SCAN domain, and seven C2H2-type zinc finger motifs. [provided by RefSeq, May 2010] (NCBI Entrez Gene Database, 203523)
SPATA4: APP, BRCA1, NRF1
  spermatogenesis associated 4.  (NCBI Entrez Gene Database, 132851)
SLC16A4: BSG, ELAVL1
  solute carrier family 16, member 4.  (NCBI Entrez Gene Database, 9122)
ZBED2: NXF1, POT1, UBC
  zinc finger, BED-type containing 2.  (NCBI Entrez Gene Database, 79413)
RNF186: BNIP1, HNF1A, UBC, UBD, UBE2D2, UBE2H
  ring finger protein 186.  (NCBI Entrez Gene Database, 54546)
RNF24: NRF1, TRPC6, UBC
  ring finger protein 24. The protein encoded by this gene contains similarity to the Drosophila goliath protein and thus may function as a transcription factor. Multiple alternatively spliced transcript variants that encode different isoforms have been found for this gene. [provided by RefSeq, Aug 2008] (NCBI Entrez Gene Database, 11237)
NINJ1: HIVEP1
  ninjurin 1. The ninjurin protein is upregulated after nerve injury both in dorsal root ganglion neurons and in Schwann cells (Araki and Milbrandt, 1996 [PubMed 8780658]). It demonstrates properties of a homophilic adhesion molecule and promotes neurite outgrowth from primary cultured dorsal root ganglion neurons.[supplied by OMIM, Aug 2009] (NCBI Entrez Gene Database, 4814)
ALOX15: PEBP1, RAF1
  arachidonate 15-lipoxygenase.  (NCBI Entrez Gene Database, 246)
STAC3: ENKD1, JMJD6, PPARA, NSD3, ZCCHC10
  SH3 and cysteine rich domain 3. The protein encoded by this gene is a component of the excitation-contraction coupling machinery of muscles. This protein is a member of the Stac gene family and contains an N-terminal cysteine-rich domain and two SH3 domains. Mutations in this gene are a cause of Native American myopathy. [provided by RefSeq, Nov 2013] (NCBI Entrez Gene Database, 246329)
GDPD3: CUL2
  glycerophosphodiester phosphodiesterase domain containing 3.  (NCBI Entrez Gene Database, 79153)
PLAGL2: HNF4A, KAT5, MYC, RCHY1, SUMO1
  pleiomorphic adenoma gene-like 2. Pleiomorphic adenoma gene-like 2 is a zinc-finger protein that recognizes DNA and/or RNA. [provided by RefSeq, Jul 2008] (NCBI Entrez Gene Database, 5326)
UBN2: NRF1, SUMO2, UBC
  ubinuclein 2.  (NCBI Entrez Gene Database, 254048)
ITPRIPL1: UBC, UBQLN4
  inositol 1,4,5-trisphosphate receptor interacting protein-like 1.  (NCBI Entrez Gene Database, 150771)
ELMOD2: HOXC4, RHOG, UBC
  ELMO/CED-12 domain containing 2. This gene encodes one of six engulfment and motility (ELMO) domain-containing proteins. This gene is thought to play a role in antiviral responses. Mutations in this gene may be involved in the cause of familial idiopathic pulmonary fibrosis. [provided by RefSeq, Sep 2010] (NCBI Entrez Gene Database, 255520)
SLC22A18AS: HNF4A
  solute carrier family 22 (organic cation transporter), member 18 antisense.  (NCBI Entrez Gene Database, 5003)
ZNF607: CEP70, MDFI
  zinc finger protein 607.  (NCBI Entrez Gene Database, 84775)
SLCO4A1: UBC
  solute carrier organic anion transporter family, member 4A1.  (NCBI Entrez Gene Database, 28231)
POPDC2: BTG2
  popeye domain containing 2. This gene encodes a member of the POP family of proteins which contain three putative transmembrane domains. This membrane associated protein is predominantly expressed in skeletal and cardiac muscle, and may have an important function in these tissues. [provided by RefSeq, Jul 2008] (NCBI Entrez Gene Database, 64091)

Collection: Pathway Commons Protein-Protein Interactions
